# MEXILETINE

Organism: Homo sapiens
Source: DGIdb

Targets (4):
- SCN5A (sodium voltage-gated channel alpha subunit 5): PharmGKB, TEND, TTD, TdgClinicalTrial
- TAC1 (tachykinin precursor 1): NCI
- CYP2D6 (cytochrome P450 family 2 subfamily D member 6 (gene/pseudogene)): NCI, PharmGKB
- SCN4A (sodium voltage-gated channel alpha subunit 4): blocker; GuideToPharmacology
